GO term: transcription elongation factor activity
Species: Bos taurus
Database: Gene Ontology annotations
Description: A molecular function that stimulates the elongation properties of the RNA polymerase during the elongation phase of transcription. A subclass of transcription elongation factors enable the transition from transcription initiation to elongation, while another class rescue stalled RNA polymerases.
Identifier: GO:0003711
Parent terms: is a transcription regulator activity
Aspect: molecular function
Evidence codes: IBA biological aspect of ancestor; IEA electronic annotation; ISS sequence or structural similarity

Genes annotated directly (1):
- TEFM (transcription elongation factor, mitochondrial): enables, ISS; IBA; IEA

Genes annotated directly: enables, IEA (5):
EAF2, POLR2M, CDK9, WDR43, AFF1

Genes annotated directly: enables, IBA (6):
- TCEA3 (transcription elongation factor A3)
- TCEANC2 (transcription elongation factor A N-terminal and central domain containing 2)
- EAF1 (ELL associated factor 1)
- TCEA1 (transcription elongation factor A1)
- TCEA2 (transcription elongation factor A2)
- LOC112445119 (transcription elongation factor A N-terminal and central domain-containing protein-like)
